Organism: Rattus norvegicus
Source: miEAA, miRWalk GO mature

microRNAs (4):
rno-miR-1-3p, rno-miR-320-3p, rno-miR-494-3p, rno-miR-206-3p

microRNA set: GO0060527 prostate epithelial cord arborization involved in prostate glandular acinus morphogenesis
